Organism: Homo sapiens
Source: Harmonizome dataset PFOCR Pathway Figure Associations 2023
Set type: pathway

Genes (20):
- GAB1 (GRB2 associated binding protein 1)
- IGF1R (insulin like growth factor 1 receptor)
- INSR (insulin receptor)
- MAP3K2 (mitogen-activated protein kinase kinase kinase 2)
- MAP3K7 (mitogen-activated protein kinase kinase kinase 7)
- MAP4K3 (mitogen-activated protein kinase kinase kinase kinase 3)
- MAPK8 (mitogen-activated protein kinase 8)
- PIK3C3 (phosphatidylinositol 3-kinase catalytic subunit type 3)
- PIK3CA (phosphatidylinositol-4,5-bisphosphate 3-kinase catalytic subunit alpha)
- PIK3CB (phosphatidylinositol-4,5-bisphosphate 3-kinase catalytic subunit beta)
- PIK3R3 (phosphoinositide-3-kinase regulatory subunit 3)
- PRKAA2 (protein kinase AMP-activated catalytic subunit alpha 2)
- PTPN11 (protein tyrosine phosphatase non-receptor type 11)
- RHOQ (ras homolog family member Q)
- RPS6KA3 (ribosomal protein S6 kinase A3)
- RPS6KB1 (ribosomal protein S6 kinase B1)
- SLC2A4 (solute carrier family 2 member 4)
- SORBS1 (sorbin and SH3 domain containing 1)
- SOS2 (SOS Ras/Rho guanine nucleotide exchange factor 2)
- TBC1D4 (TBC1 domain family member 4)

Set: PMC2719801__F3
Gene Expression in Skeletal Muscle Biopsies from People with Type 2 Diabetes and Relatives: Differential Regulation of Insulin Signaling Pathways (Pathway Figure Optical Character Recognition, )
Study: PMC2719801
Link: https://pfocr.wikipathways.org/figures/PMC2719801__F3.html
